Organism: Homo sapiens
Source: Enrichr library UK Biobank GWAS v1
Set type: genes mapped to variants associated with a trait
Resource: https://www.ukbiobank.ac.uk/tag/gwas/

Genes (10):
- C16orf95 (chromosome 16 open reading frame 95)
- CHD2 (chromodomain helicase DNA binding protein 2)
- CNKSR2 (connector enhancer of kinase suppressor of Ras 2)
- DCUN1D5 (defective in cullin neddylation 1 domain containing 5)
- HMCN1 (hemicentin 1)
- HS6ST3 (heparan sulfate 6-O-sulfotransferase 3)
- NR3C2 (nuclear receptor subfamily 3 group C member 2)
- POM121L12 (POM121 transmembrane nucleoporin like 12)
- SYNCRIP (synaptotagmin binding cytoplasmic RNA interacting protein)
- TDRD3 (tudor domain containing 3)

Gene set: Previously smoked manufactured cigarettes 2877 1
